Organism: Homo sapiens
Source: Harmonizome dataset Klijn et al., Nat. Biotechnol., 2015 Cell Line Gene Expression Profiles
Set type: cell line
Association: gene-cell line associations by differential expression of gene across cell lines
Measurement: gene expression by RNA-seq

High expression (832):
RPL23AP53, VPS37A, PGBD3, SLC35B3, ERCC6, CPEB2, RGMB, RAB2A, ZNF623, LOC100507156, HGSNAT, MCPH1, ADM, INAFM2, PAPPA, YTHDF3, LOXL2, MTMR9, DTWD1, BPNT2, ASAP1, RMDN1, DCTN6, RWDD2B, LEPROTL1,
DPYSL2, DPY19L4, EXT1, SNED1, IGFBP7, EFR3A, OLFM2, SEPTIN11, HCN2, POLR3D, FAM167A, UBXN8, RRM2B, TRAM2, CHMP7, FHIP2B, RAPH1, ARHGAP24, TNKS, SLC25A32, VIPR1, TM2D2, PPP2R2A, BNIP3L, HSPB6,
PPP2CB, KCTD20, NEIL2, PSD3, MYLK-AS1, COL6A1, MAK16, BMERB1, BTD, SARAF, DNAJB4, ACTA2, MANBAL, TNFRSF10B, GET1, VIRMA, SOCS5, NUDT6, PARVA, SMIM13, PEX2, HERC4, ANTXR1, FKTN, PKD2,
TBC1D19, COL6A2, CTSB, RNF41, PANK2, MIR4469, C5orf24, RNF170, LSM1, GPR176, XPO7, BBS12, ZNF252P, PEAK1, CNOT7, AGPAT3, VPS13B, EFEMP2, VCPIP1, SNORD49B, MYL9, SEMA3C, FGF2, GPX8, TTI2,
RIPK1, MYLK, PRDX6, KLHL9, EPG5, TECPR2, TMX3, COL5A3, LTBP2, DNAPTP3, ARMC1, AQP1, ARHGEF10, KLHDC1, LOC100507071, IFITM2, ATP6V1B2, C8orf58, OXTR, IFNGR2, FAM43A, PDLIM2, HLCS, ELOC, ADAM9,
SEC31A, BDNF-AS, RRAS2, UBE2V2, MIR4435-2HG, SBF2, KCTD10, CCDC25, CDKN1A, MFAP3, CRYZL1, IKBIP, NUDT18, DDR2, LOC285819, LEPROT, SSH1, LRP12, TMEM263, WDFY3, COXFA4L2, UBE2W, ZFAND3, ZMAT3, DHFR2,
NUDCD1, CALHM2, SNORD54, EVA1B, MARF1, BAG4, RGMB-AS1, TMEM43, RAB23, IFNAR1, BDNF, SNX16, ZNF25, ELP3, ZNF596, TBC1D20, ZCWPW2, MIR423, TSPAN5, HOOK3, DST, TAGLN, LMOD1, OTUD6B-AS1, MIR1825,
TMEM230, KDELR3, ZNF16, CLN8, C6orf47, TRIM23, RPS10, SLIT2, AHRR, FBLIM1, PLPP5, FHIP2A, TMEM50A, IGFBP4, COL4A2, ENG, CCDC80, ZSCAN20, NCK1, DCTD, PRMT2, FRMD4A, FEZ2, OXSR1, FAM114A1,
WNT5B, TRIQK, CERS5, KANK2, TGFB1I1, UTP23, STARD13, NSMAF, ILK, MBNL1-AS1, ZDHHC2, NRSN2, ABI3BP, LATS2, SPRN, ZNF561-AS1, IGIP, STC2, INTS9, NIPAL2, LRRN4CL, TRAM1, RPS10-NUDT3, INTS10, ZZZ3,
SORBS3, CAMK2D, USO1, PIP4P2, ZBTB47, SIDT2, MRAP, MIR1307, TNFSF4, PHF20, RBPMS, GNPDA2, NSD3, CNEP1R1, MIER1, ZNF18, GRINA, LOC100130219, FAM228B, F2R, CHMP3, ZNFX1, SLC4A7, IFITM3, LOC100652768,
NEXN, WASHC5, TBCEL, ENTPD4, REP15, MCM3AP-AS1, HTR2B, MAPK14, UQCC1, SNX6, CCDC81, CYTOR, CALD1, RNF11, HECW2, POFUT2, SEC23A, NAAA, ARID5B, NBN, DENND5A, SLC16A6, LOC654342, COQ10B, EEA1,
SPRED3, FKBP10, RNF103-CHMP3, CILK1, TBC1D23, MAML2, SHISA5, EHD2, SLC39A14, GLT8D1, TCTA, RND3, SLC39A7, NPAS1, H2AC6, DORIP1, GTF2F2, ARB2A, ZBTB22, IL10RB, GNG12, HTATSF1P2, SH2D4A, COPS5, TMEM50B,
YBEY, MIR4800, LOC440028, WRN, KCTD9, GBE1, RRAS, RPS20, PTPRA, ZFAS1, STX12, DHX29, SEC24D, LAMC1, LOC100287015, WEE1, FBN1, TRMT5, WDFY2, ARLN, TIMM10B, VPS35L, P4HA1, ZNF449, TICAM2,
ITSN1, TMEM68, FZD2, MAP3K7CL, SLC35A5, SNX31, SERPINF1, CRIM1, ARHGAP1, NR2F2, ELAC1, C8orf76, MIR22, HACD2, MAP1LC3A, RCN1, P2RX6, CC2D2A, CEP250, SNORA71E, POLK, GABPA, SH3BP4, THBS2, TMED7,
TMED7-TICAM2, NAV3, GSTA4, MSRA, MORC3, CSGALNACT1, FBXO25, BORCS7, TRIM35, CTTNBP2NL, C19orf12, MTMR7, PHF20L1, OSTC, FAM91A1, CYB5R3, BAG2, RFTN1, MT-TV, ETFBKMT, COPZ2, BMPR1A, APP, GNA12, ARL10,
AGPAT1, SPOCK1, ATP6V1H, TMEM14C, COX7A1, ZHX1-C8orf76, SHROOM2, SBF2-AS1, ARMC9, MPV17, ZHX3, LOC100288181, JRKL, ANKRD28, TRIOBP, ITGA1, PNMA2, DEMA1, TCEAL8, FKBP7, ENY2, GPAT4, WDR1, UGCG, TMEM9B,
ADGRA2, YAP1, AP2S1, MRPL15, RCBTB2, ZFAT-AS1, BTBD9, SKP1P2, NRP1, ARMCX3, DOCK5, IFT46, DNAJB14, DECR1, SGCB, CUL7, SLC30A7, PRKCA, ACAD11, SECTM1, VAMP3, YIPF3, PRRC1, DOCK1, TK2,
EMC2, MIR3605, NEK7, SH3BGRL, TTC9C, SCUBE3, TMEM167A, SDCCAG8, PCOLCE-AS1, SSC5D, NANP, ASH2L, BACH1, CYB5D2, POLR2B, PPP3CC, GTF2E2, COL1A1, SLC30A4, SPRY2, SPDL1, RPL23AP82, TP53I11, LOC100506551, NID2,
STK17B, DCUN1D4, GPRASP1, PAFAH1B1, CLIP3, GOLGA7, ATP6V1C1, RNF5P1, SCG5, FNTA, LOC100506325, RASA3, MORF4L1, LOC100129033, WBP1L, LURAP1L, SPIN1, NUTM2A-AS1, SAP30L, FERMT2, PDLIM5, ZFAT, SH2B3, NAT1, KCND1,
C11orf16, H2BC5, LOC100506870, PCOLCE, IRAG1, PCDHGB4, FKBP11, NEK9, IMPACT, PFN4, IFT38, SAMD14, ZBED11, ERLIN2, ARFGEF1, ZNF561, SAMD8, FBXW8, ARMCX6, RHOBTB2, MTMR6, NOTCH3, SERINC3, UBLCP1, SCFD2,
STEAP3, SNTB2, CLIC4, ZNF664-FAM101A, NRXN2, TGS1, FBXL5, PALM2AKAP2, CACNA1C, CCDC102B, SOCS6, YPEL5, MRC2, SPIDR, MIR1182, CFAP97, SBSPON, TP53RK, RAB3GAP1, ZNF7, FAM86FP, PCDHGB3, FGFR1, CYP4V2, PCMTD1,
SLFN5, AP3B1, ARF4, SAR1B, MCMDC2, TNFRSF10D, AMZ1, BTN2A1, LTK, PCDHGC3, PCDHGA11, TERF1, NPHP3-ACAD11, HACD1, COL5A2, RPL23AP7, PLXDC1, TPM2, SLC16A4, MICA, CIBAR1, AKIP1, SYT2, PKNOX1, TAF2,
TRPC4AP, CCAR2, BBS10, CNN1, DCTN5, SNTB1, RAB22A, CILP2, HCFC2, NXPH4, CLN5, EEF1AKMT3, ALDH1L2, BTN3A3, AGPAT5, DAB2, NT5C1B-RDH14, PCDHGB6, PHF11, PCDHGA8, HEMK2, SLC30A5, RBFOX2, ZNF132, PCDHGA6,
TTPAL, LOX, PYGM, LOXL4, DLGAP4, SNHG29, C6orf89, OTUD6B, PCDHGA1, RRP36, PCDHGA9, KAT14, MORF4L2-AS1, PLOD2, TMEM106A, PCDHGA3, PCDHGA5, THBS1, PCDHGC4, PCDHGA2, GAS6, SLC38A6, FSIP1, SECISBP2L, PCDHGB1,
PCDHGA12, PCDHGA4, ARMCX5-GPRASP2, NDEL1, COMMD7, URB1, PCM1, C11orf24, NEK10, NBR1, ITGB1, PPFIBP1, CHIC1, PCDHGC5, MTERF3, METTL6, PCDHGA10, UBFD1, MIGA1, PCDHGA7, DSTN, CHRAC1, GART, ZNF34, PABPC3,
MBTPS2, DDHD2, IGDCC4, RB1CC1, BET1L, IGFBP2, STAM2, WDR5B, FAM89A, PCDHGB5, AMMECR1L, PTPN14, MTDH, SCD5, PCDHGB2, PGRMC2, IL6ST, RHBDD1, CAP2, INKA2, LOC100505549, LRP1, RSPRY1, NSMCE1, OPN1SW,
UBR5, PRAF2, HYCC1, EPB41L4A-AS1, ALS2, INTS8, ARL14EP, PCDHGB7, SLC15A4, IFITM1, VCL, PTDSS1, DNAJC16, CD151, DNAJC13, ARL1, MIR630, TEAD1, MOCS2, NT5C1B, LOC728024, MXRA8, QTMAN, CHURC1, LACC1,
TMEM185B, CERCAM, RIDA, STK3, PLD3, CRK, GPRASP2, BMP1, ARMCX3-AS1, ZNF251, SMIM19, SLC13A3, EEF1AKMT1, C8orf44, HMGN4, EIF2AK4, KAT6A, ANKFY1, MAP1A, ARSK, ZNF250, GTF2IRD1P1, TRPV2, TAOK1, TCTN3,
TMEM222, EVI5, RRAGB, LOC100652999, FRMD6, ARL2BP, AP3M2, STOML1, ACTR8, MAGED1, ERCC4, SEC22A, CYBRD1, CEP170, TRIM32, R3HCC1, PLA2G4C, TTC23, YIPF5, MACF1, SLC66A3, ZNF26, IKBKB, DHRSX, RAG2,
LY6K, MIR4263, PLAG1, DEGS1, LRRC37BP1, ADD1, ADPRM, SEC22B, DEAF1, SPATC1L, TCEAL3, CRTC3, CPNE3, LIMS2, PLPBP, KLF12, PIK3C3, LINC03124, CCNE2, UQCRB, PLCH2, SERPINE1, PDGFC, ZNF605, RNF139,
LMO7, TRIM13, TLN1, CUL5, C1GALT1C1, PLPP3, ITGB5, PIGZ, NRBP2, ERMAP, PLSCR3, MCM3AP, LOC100130856, MIR3618, TMEM240, PANX1, IMPA1, SMAD7, STAMBPL1, NDUFV3, COL18A1, CLVS1, SNHG6, CDNF, ZNF268,
ZBTB21, FAM151B, VPS28, MOB4, CFL2, PDGFA, MAF1, RPL7, CUL4B, SERPINE2, TMEM35B, CSNK1G3, MEA1, GTF2H1, C1orf198, PLCB4, CAV1, ABHD16A, BACE1-AS, FGD5, NKX3-1, TXNRD3, KIF13A, DPH3, FICD,
LINC01963, RPLP0, TMED10P1, TMEM200B, DMPK, LYRM4, LOC100507291, GOLM2, ABLIM3, POMK, PRKAG1, DPYD, ZNF880, SH3GLB1, SPRED1, ZNF23, CTSO, GTF2H2, ACVR1, CSGALNACT2, LY6G5C, POLR3F, TSLIG3A, TMEM42, MED19,
DNAJB5, DNMBP-AS1, HIF1AN, POFUT1, RDH14, BIVM, SEC22C

Low expression (743):
DDX11-AS1, UBXN11, SNORD125, MIR3653, ST20-AS1, LOC100130547, PKLR, CNNM3, SLC60A1, NPIPB3, SNORD95, PTPN4, LOC100294341, TSSK6, ST20, SLX1A-SULT1A3, KCNIP2-AS1, C10orf95, HNRNPA1P10, TTC41P, AURKAP1, RSPH3, ZNRF2, ANKRD23, TBP,
RRM2, GNG13, WRAP73, PAQR6, LOC692247, SLC34A3, PROB1, SNRPGP15, REPS1, LINC01089, LOC100289230, PNN, ZNF815P, MT-TG, ZNRD2-DT, SNHG10, LOC100129917, BAP1, LOC100507131, CYSRT1, TMEM139, KMT2E-AS1, LOC644794, MIR3615, C10orf95-AS1,
AGFG2, FAAH, SLC16A13, CRTC2, NRIP2, ATP23, TSEN54, LOC100506411, ARL17A, CENPW, SSX2IP, CCT6A3P, CORO7-PAM16, LMNTD2, CATSPERG, MIR4517, CLASRP, DTX2P1-UPK3BP1-PMS2P11, DUS1L, HSP90AB2P, ZNF296, CYP2D6, AFG3L1P, RPL32P3, TROAP,
HNRNPA2B1, NEIL1, LOC143188, LOC100506922, SF3B5, CNNM3-DT, DOK3, NSUN5P1, PILRA, MRFAP1L1, NKAPP1, RNFT2, TXNDC16, LINC02210, DCDC2B, LINC00852, CEP43, CRHR1, CDC7, LINC00265, SFSWAP, GAPDHS, CD160, EZR, ARF2P,
FBXW4P1, LOC100506276, SLC25A39, PPM1N, DNASE1, LINC01144, C1orf35, KIF22, SLC25A25-AS1, C17orf75, LRP5L, NT5DC1, LOC100506314, PNISR, ARID3B, PLCXD2, LOC644656, LOC729088, ATP2A1, COX7A2, LOC399900, SIRT7, ZC2HC1C, PSMB1, HCN3,
ESPL1, FLJ38717, NDOR1, HERC2P2, C1QTNF12, CCDC28A, TYW1B, LOC100129924, NHERF1, WDR33, SMG1P1, LOC100506469, PIF1, AKIRIN2, POLD1, SLX9, LOC100507395, HDHD3, TTK, CC2D2B, DDX12P, MPL, LINC01126, PCBP1-AS1, NEB,
CHTF18, PRPF19, BRAT1, SASS6, BNIPL, PVRIG, SMG1P3, CORO7, MAMSTR, NET1, CCDC17, GPATCH1, PARD6B, DCAF13P3, KMT5C, FHAD1, ZNF787, ACTR5, SNRPA1, SDHAP2, LOC100287497, TOB1-AS1, TNFRSF13C, CCHCR1, PRMT2IP,
LINC01004, GFER, AQP11, CCDC57, TDRKH, LOC100630918, MRPL18, LUC7L3, C15orf62, UBE2O, MT-TS2, BLOC1S4, LOC143666, AKAP1, IBA57, SCARNA22, PLS1, GCSAM, MKS1, LBR, SMPD3, PILRB, CNTRL, MT-TL2, LOC100507462,
HELB, SHMT1, UNC5CL, KHDC4, MTFR2, CYB5R4, SEC31B, MAST1, OAZ3, SCARNA16, LOC100130331, TPD52, LOC100289561, RRN3P3, HROB, UBE3D, GET4, ANKRD36C, ZNF767P, CEP83, LRRC45, RASSF7, LOC100505716, TAF1C, GCDH,
LOC100130428, CEP83-DT, CTAGE7P, DBF4, NLRX1, ANAPC2, MRI1, CEP70, REM2, MKI67, DLEU2L, MT-TH, MAP3K4, DNAAF3, TEN1-CDK3, PPP1R35, HAUS5, PCOTH, BICDL1, MIR3934, RNF19B, AGAP5, SNORA84, UPF3B, MTFP1,
DBF4B, MATCAP1, TRAIP, NUP43, CCDC34, PMS2P3, YJU2, LOC100134368, BAG1, TEPSIN, COL11A2, OVOL3, CDK5RAP3, PRSS36, LINC00926, LOC100506286, DKFZP586I1420, CEP152, TRMT44, HNRNPU, AURKB, LOC653712, SPAG5, ALYREF, NOC4L,
HMGN3-AS1, TIMM29, RFC5, PCSK4, HMGA1P4, ZNF213-AS1, NUP85, ZNF653, GIPR, RAD9A, AUH, PRR11, ISOC1, RNF32, FBXO16, MAPK8IP3, PDCD2L, RABL6, FTH1P3, CHN2, SNRNP70, KIF18B, TACC3, RFC4, MREG,
PGP, RPIA, RAD50, MCIDAS, SLC19A2, TPRN, DDX11, RPA3, NYAP1, CDK3, LINC00174, DNA2, STX18-AS1, USP21, HJURP, LOC728715, PRR22, CENPA, MIGA2, SCNN1D, ANKRD39, SLC13A4, RNF208, HIP1R, SMPD2,
HSPBP1, NCAPH, PTMA, TCAP, NBEAL2, LOC100129931, CCDC150, CREBZF, HNRNPH1, TEX9, SNORA14B, MIR4292, TUBE1, PLEKHM1P1, POU2F1, MRPL38, H1-4, ENKUR, MIR4653, CCNC, ABHD3, PSMG3, PIM3, GTPBP3, MIR4321,
HEBP2, MIR4741, MORN1, TBC1D14, CCDC78, TBX6, FBXO48, SOX15, TET3, MIR548AA1, FAHD2B, LOC100506486, TMEM45B, KIF2C, SAXO6, TICRR, TMPRSS9, GRHL1, ACP6, MAP4K2, GRIK5, THUMPD2, TTC21A, GGCT, E4F1,
LIG1, NFKBID, PDK3, MST1, GLS2, TTF2, XAB2, TJP3, HNRNPL, HDAC2, ATL2, PPP1R13B, NOD1, BRI3BP, SRSF11, DAZAP1, ADGRG4, AKAP9, FASTKD1, SPEF1, LOC150776, MYO1H, INCENP, NDUFS7, SFPQ,
CDCA8, PIK3AP1, SF3B1, MIR25, C19orf53, CEP85, NPIPB11, PDE6D, MRPS9, LOC100130157, LOC100128416, C20orf204, MIR3651, CGN, ANKZF1, CPT1B, MAP3K9, LOC100132287, WDR27, CDHR5, SMG1P5, MRPS34, FUS, PHF3, LOC100128653,
LOC440300, SHKBP1, ZFYVE27, RNASET2, CCDC142, CHCHD6, METTL17, TIMELESS, ARHGAP27P1, GUSBP11, NFKBIB, MIR4722, GOLGA2P7, DENND11, SAC3D1, HMGN3, PASK, GLRX5, PARL, AGAP6, FAM219A, PLEKHA8, MIR4690, OIP5, MCM7,
SCPEP1, ERVK13-1, PARP1, PTTG1, FANCD2, HEXD, PTBP1, ORC3, RAPGEF4, TMPO, PGM2, ASIP, NOXRED1, PLK1, MUTYH, CHRNA10, VPS13A, COMTD1, XRCC2, RECQL5, CCNI2, RPL23AP64, ACTL6A, BAZ2A, LTA4H,
GPHRA, PLA2G4B, UBAC1, FAM135A, POLR2A, MRPL9, LINC01140, ENGASE, SMC4, MST1P2, NDUFB11, ARL13A, HDGF, POP7, FANCI, ARHGAP4, LOC100505666, CAPN10, MIR17HG, CHAF1A, PHKA2-AS1, CCDC154, RAD23A, WDR90, DICER1-AS1,
U2AF2, RBM15, PSMD3, BSN, COA1, OGFOD2, AUP1, RPP21, HSPBAP1, RSRP1, DNASE2, DHX34, TIGD3, ZKSCAN8P1, ZEB1-AS1, SLC25A45, SAMD15, CHERP, KATNA1, H3-5, SNORA56, CHKB-CPT1B, LIME1, HSPE1, LOC93622,
MACROD1, ENDOG, LMTK2, USP39, SPSB3, UPF1, CENATAC, LMTK3, DLG2, CLCN2, SSC4D, PABPN1, NUP62, HSF4, L2HGDH, SMG7, TMC8, SLC7A5P1, CMYA5, LINC00539, PDCL3P4, H3-3B, OTUD3, SNORA50C, COA6,
GSDMB, TCP1, CEP131, PATL2, CLEC16A, PPP6R1, DUS3L, CDC40, ZNF341, COX19, HCFC1, RAET1K, CCDC183-AS1, STXBP2, LAMB2P1, RPS6KA1, SRSF7, COX17, PHF10, RBM14, ASPSCR1, RNASEH2C, LOC344967, SMAP1, KIFC1,
EEFSEC, RMND5A, TEDC2, LOC100131373, ARHGAP33, CROCC, PCP2, ANO8, MTRNR2L2, ENO3, NDUFB8, PIAS4, TRIM11, SF3A2, PCMT1, FAM110A, CAMSAP3, RNF44, EMC3-AS1, OLMALINC, FZD5, LOC642846, CDCA5, LAT2, DCAF15,
MYO7A, TAFAZZIN, NDUFA3, MCM2, SAPCD2, TMEM44-AS1, SLFNL1, CYP3A7, ITGB7, BDH1, GK5, ACD, SLC7A5P2, CKS2, SRRM1, ABRACL, AAAS, SLC18B1, TRMT11, BANP, LIPT2, JPH3, FBXL15, HDAC6, ZNF213,
PAM16, BCL2L2-PABPN1, CPAP, DDX46, YJEFN3, DGKD, DCST1, H1-10, ARF5, CDT1, UCKL1, CEP128, NDUFV1, TBC1D3, BCKDHB, LTB4R2, ZUP1, APBA3, IMPA2, TMEM238, TEX22, MKNK2, XPA, STEEP1, PHKA2,
EOLA2-DT, GPT2, ZNF692, PNKP, B4GALT3, MYADML2, MRPL46, PLIN5, ZSCAN12, MED27, RBM33, ACAP1, NRG4, DTNB, ZGRF1, EPB41, STOX1, MAP3K10, GATM, KLHL25, SGO2, VARS2, HNRNPM, LINC01000, APOBEC2,
KNOP1, LIMK2, TOLLIP-DT, RGL4, CDC25C, ZC3H18, LOC642423, ANO9, PAK6, ARID1B, SMG5, PAIP2B, CAGE1, CFAP119, BUD23, AHCYL2, CFAP221, RCC2, COMMD4, MRPL53, CACYBP, TRPV1, ARRDC1, BUB1B, CROCCP2,
MAGIX, LOC100507487, SRSF2, PRRC2C, SGO1, NMU, TEN1, U2SURP, KIF21A, DNAJC2, AK9, TCOF1, CENPF, GTSE1-DT, SYNCRIP, MIIP, GCA, ST20-MTHFS, FUT1, COQ8A, FUT2, FEN1, EMC9, CDC20, SHPRH,
SENP6, AURKAIP1, LINC00471, LOC100507520, ABCD4, LIN9, OFD1, MDM4, STX7, ZMYND19, SNORD50B, NOL12, LTB4R, TUBD1, SNORD23, MIR1914, FAM193B, FGD6

Gene set: HS 940.T
disease: malignant melanoma (Cell Line Ontology, CLO_0004245)
